HMBS
Homo sapiens, Harmonizome dataset Pathway Commons Protein-Protein Interactions

hydroxymethylbilane synthase. This gene encodes a member of the hydroxymethylbilane synthase superfamily. The encoded protein is the third enzyme of the heme biosynthetic pathway and catalyzes the head to tail condensation of four porphobilinogen molecules into the linear hydroxymethylbilane. Mutations in this gene are associated with the autosomal dominant disease acute intermittent porphyria. Alternatively spliced transcript variants encoding different isoforms have been described. [provided by RefSeq, Jul 2008] (NCBI Entrez Gene Database, 3145)

Link: http://www.ncbi.nlm.nih.gov/gene/3145
Set type: interacting protein
Association: protein-protein associations from low-throughput or high-throughput protein-protein interaction data
Measurement: association by data aggregation

Genes (5):
- APP (amyloid beta precursor protein)
- MAX (MYC associated transcriptional regulator X)
- RANBP9 (RAN binding protein 9)
- UBC (ubiquitin C)
- ZDHHC17 (zDHHC palmitoyltransferase 17)
